microRNA set: defense response (GO:0006952)
Species: Rattus norvegicus
Database: miEAA, GO Annotations indirect mature

microRNAs (9):
rno-miR-124-3p, rno-miR-144-3p, rno-miR-17-5p, rno-miR-21-5p, rno-miR-25-3p, rno-miR-29a-3p, rno-miR-344b-1-3p, rno-miR-92b-3p, rno-miR-98-5p
